Organism: Homo sapiens
Source: Harmonizome dataset Pathway Commons Protein-Protein Interactions
Set type: interacting protein
Association: protein-protein associations from low-throughput or high-throughput protein-protein interaction data
Measurement: association by data aggregation

Genes (331):
PLCG2 FGF7 IGHG4 CD19 SLC25A6 BRK1 TTYH2 PPP5C HSPG2 EREG PRKCD SH3PXD2B LRRFIP1 YWHAZ FGF2 SIRPA FGF4 PRKCE IKBKG GNG10 MAP4K5 TAB1 GNG12 TRIM24 VAV3
TREM2 GNG13 SH2D5 SYNJ1 ARHGEF4 FCGR1A YES1 RRAS ARHGAP12 PDPK1 YWHAE FGF17 B2M WIPF2 IGHG2 NRG3 GNB5 KRAS WIPF1 IGLC1 PRKCA GNG2 CBLB VEGFA PTPN18
ETV6 KLB MAP2K1 AXL HRAS NCKIPSD MYCBP NRG1 GNGT1 CD2AP TFG YWHAH FGFR4 PPP1CC VAV1 GAB1 PRKCB PTPRJ VAV2 LAT YWHAG GNG3 PIP5K1A SNX18 MET
ARHGAP32 PIK3R1 ITK NCKAP1 WASL ERBB3 MAPK3 CLPX CDC37 RBBP6 DOCK5 AKT2 AKT3 ELMO2 CRK CUX1 FYN UBC MTOR MARK2 FCGR2A IGHG1 FGF20 MAP2K2 FGF9
PSTPIP2 HGS SH3PXD2A IL6 SGMS1 GRAP2 CYTH2 INPP5D CNTRL WIPF3 WDR44 TYROBP MAP4K3 FGF22 BCR DIAPH1 SOS2 ARF6 CD86 GNG4 DNM2 PIK3R5 FGF19 GNB3 YWHAQ
SMPD1 GNG11 UBASH3B KL FGF6 HLA-E SEMG1 SLC25A5 CYTH3 SRC GNGT2 PIK3AP1 SH2D2A BABAM2 PIK3CA PRKCG UBR4 IGHG3 EPS8 GNB4 FGFR2 STAMBP GIT1 ARAP3 FGFR1
CEP43 ASAP2 KITLG CD28 PRKD2 LRRK1 JAK1 ODR4 PTPN11 FGF5 PTPN12 RAC1 PRKD3 MAPK1 WASF1 PTPRA IRS2 FAU GAREM2 PDGFRA ERBB2 FUS ARHGAP20 LCP2 SOS1
EGF PIK3C2B KLRC2 IGF2BP1 FRS2 GNB2 ERRFI1 LYN ASAP1 ZMYM2 CBL MS4A2 FGF10 GRB2 WDR77 HACD3 KRT36 SPINDOC PIK3CB PDGFRB IRS1 NRG2 IL6ST BTC NGF
UGCG IGLC3 TNFRSF11A SLAIN2 GNG7 AKT1 MYO18A GNG5 EPOR IGHE HSP90AA1 NTRK1 DYNC1H1 JAK2 TRAT1 CSK HGF CRKL PIK3R6 RHOC SKAP2 CD80 SHC1 CYFIP2 DARS1
FCER1A BTK GRAP IGLC2 FGF1 RHOA CSRP1 KDR HBEGF CTTN SFN FGFR3 KHDRBS1 IGKV4-1 FGF8 RADIL IKZF3 CPSF6 APC PIP5K1B PTPN6 RHOB ARAP1 CD3G PDGFA
NCK1 RAP1B ERBB4 SLC25A13 FGD6 PRKCZ FGF3 FYB1 PRKCH EGFR CD247 LMO4 CAD ADAP1 MAPK4 WASF2 KLRD1 TXK GNG8 SEMG2 PIK3CD PDGFB IL6R ZAP70 TEC
KIT FGF23 NRAS NRG4 IGKV1-5 ABRAXAS2 PIK3R3 INPPL1 HCK AGER ABI2 FCGR3A BAIAP2 TSG101 PRKCQ FCER1G PRKCI PIK3R2 GSN KLRK1 ABI1 NISCH GAREM1 DOCK4 MRAS
RAPGEF1 IGLC6 CNOT1 DNM1 WDR6 KIRREL1 WASF3 PIP5K1C PPP1CA PPM1B SYK EPS15L1 RRAS2 DOK1 SGK1 LCK RAP1A CYTH1 GNB1 FGF18 KRT33A PIK3CG FGF16 PLCG1 PRKD1
FGFR1OP2 DNM3 IGKC HUNK YWHAB IRS4

Gene list: GAB2
GRB2-associated binding protein 2. This gene is a member of the GRB2-associated binding protein (GAB) gene family. These proteins contain pleckstrin homology (PH) domain, and bind SHP2 tyrosine phosphatase and GRB2 adapter protein. They act as adapters for transmitting various signals in response to stimuli through cytokine and growth factor receptors, and T- and B-cell antigen receptors. The protein encoded by this gene is the principal activator of phosphatidylinositol-3 kinase in response to activation of the high affinity IgE receptor. Two alternatively spliced transcripts encoding different isoforms have been described for this gene. [provided by RefSeq, Nov 2009] (NCBI Entrez Gene Database, 9846)
Link: http://www.ncbi.nlm.nih.gov/gene/9846
